Gene set: PMC9894241-pnas.2211429119.sd05.xlsx-G8 REST-Dataset S6 Differentially Expressed Genes In G1-G8 REST
Species: Homo sapiens
Database: Enrichr library Rummagene transcription factors
Study: PMC9894241
Set type: gene sets mined from supplementary tables of open-access papers
Resource: https://rummagene.com/

Genes (457):
ABCB1, ACOT4, ACP6, ADAMDEC1, ADAMTS3, ADCY2, ADGRB1, ADGRE1, ADGRG1, ADGRG5, ADGRG6, ADRB1, AGTPBP1, AGXT, AHSP, AIF1L, ALAS2, ALDH1A1, ALOX15, ANGPT1, ANK3, ANKEF1, ANO7, APBA1, APLN,
APP, AR, ARHGAP22, ARHGEF5, ARPP21, ASAP2, ASS1, ATP10A, BAHCC1, BEND6, BEX3, BHLHE41, BIK, BMP10, BMP3, BMPR1B, CA4, CACHD1, CACNA1H, CACNA2D2, CACNG4, CALCRL, CAMP, CAV1, CAVIN2,
CCDC175, CCDC3, CCDC50, CCDC74A, CCDC74B, CCDC8, CCL1, CCL15, CCL23, CCN3, CCNA1, CCSER1, CD109, CD177, CD320, CD34, CD3D, CD48, CD9, CDC42EP4, CDH4, CDK18, CEBPD, CERS4, CFAP263,
CHIC1, CIBAR1, CLNK, CLU, CNNM1, CNTN1, COL4A5, COL4A6, COL5A1, COL6A5, CPNE8, CPVL, CR1, CR1L, CRACD, CT45A1, CT45A10, CT45A2, CT45A3, CT45A5, CT45A6, CT45A7, CT45A8, CT45A9, CTSE,
CTSG, CYP7B1, CYSLTR2, CYYR1, DACH1, DAPL1, DDIT4L, DDX3Y, DHRS3, DLK1, DMXL2, DNMT3B, DOCK1, DPF3, DPYSL3, DSC2, DSG2, DYTN, EHD2, EIF1AX, EIF1AY, ENPP2, EPB41L2, EPB42, EPGN,
EREG, F3, FAM124A, FAM171A1, FAM81B, FER1L6, FGD5, FGF13, FGFR1, FLT4, FOXC1, FZD3, GABRE, GBP1, GBP2, GBP3, GGTA1, GLI2, GLIS3, GLT1D1, GNG2, GP6, GPAT3, GPR12, GPR21,
GRAP2, GTSF1, GUCY1A1, GYPC, HBA1, HBA2, HBB, HBD, HDC, HEMGN, HGF, HHIP, HIP1, HLF, HNMT, HOMER2, HOXA1, HOXA10, HOXA11, HOXA13, HOXA2, HOXA3, HOXA4, HOXA5, HOXA6,
HOXA7, HOXA9, HOXB2, HOXB3, HOXB4, HOXB5, HOXB6, HOXB7, HOXB8, HOXB9, HP, HPGD, HPGDS, HPR, HTR1F, HTR7, ICA1, IFI27, IFI27L1, IFI27L2, IFITM1, IFITM3, IGFBP2, IGSF10, IKZF2,
IL12A, IL2RA, IPCEF1, IRX1, IRX3, IRX5, ITGA2B, ITGB3, ITGB4, ITM2A, ITM2C, JAG1, JHY, JPH4, KCNK5, KCNMB4, KCTD15, KDM5D, KIF16B, KIF21A, KIRREL1, KIRREL3, KRT1, KRT17, KRT18,
KRT8, LAMC1, LAPTM4B, LCT, LDLRAD2, LGALS3BP, LMX1B, LPAR6, LPO, LRG1, LRP6, LRRC49, LRRC63, LTBP1, LTF, LY9, MACC1, MACROD2, MACROH2A2, MAMDC2, MAN1A1, MAP1A, MAP7, MARCKSL1, MARVELD2,
MATN4, MDGA1, MEIS1, MEST, MFAP4, MICOS10-NBL1, MLLT3, MMP19, MMP2, MMP9, MMRN1, MNDA, MPO, MPP7, MPV17L, MREG, MS4A2, MS4A3, MSI2, MTARC2, MYCN, MYO18B, MYOF, NBL1, NCAM1,
NDFIP1, NEU4, NKX2-3, NMT2, NPAS1, NPTX1, NR1I2, NR6A1, NRG4, NRP1, NT5E, NYNRIN, OBSL1, OCLN, OLFML2A, OTULINL, PALM, PALM2AKAP2, PAQR9, PARD3, PAWR, PBX3, PCCA, PCDH9, PDE7B,
PDGFD, PF4, PF4V1, PFKFB2, PHACTR3, PHKA1, PHLDA1, PIEZO2, PIMREG, PKLR, PLA2G4A, PLCG1, PLEKHA6, PLEKHG3, PLIN2, PLPPR3, PLS1, PMP22, PNMT, POGLUT2, POU4F1, PPARGC1A, PPBP, PPFIBP1, PPP1R14A,
PRDM16, PRICKLE1, PRKAR2B, PRR16, PRRT4, PTP4A3, PXDN, PYHIN1, RAB27B, RAB3IL1, RAB43, RAMP1, RASAL2, RASGRP3, RASSF6, RASSF8, RBFOX3, REEP5, REN, RETREG1, RHBDF1, RHPN1, RNF217, ROBO1, RUSC2,
RXFP1, SACK1A, SCARA3, SCHIP1, SCUBE1, SDK2, SDSL, SEL1L3, SELENOP, SELP, SERTM2, SESN3, SEZ6L, SFXN3, SGMS2, SGPP1, SH2D1A, SH3BP4, SH3TC2, SHANK1, SHD, SHISAL2A, SHROOM4, SIPA1L2, SKIDA1,
SLAIN1, SLC14A1, SLC2A5, SLC4A1, SLC52A3, SLC8A3, SLCO5A1, SLITRK4, SMAGP, SMPDL3B, SNRPN, SNURF, SOCS2, SORT1, SPARC, SPATA6, SPATS2L, SPINK2, SPNS3, SPTBN2, ST18, ST8SIA6, STAB1, STOML3, SULT1C3,
SULT1C4, SV2B, SYCP2L, SYTL4, TARM1, TCEAL9, THSD7A, TM4SF1, TMEM121B, TMEM144, TMEM163, TMEM38A, TMEM65, TMTC2, TNFRSF14, TNFRSF4, TNS3, TOM1L1, TP63, TPSAB1, TPSB2, TRAT1, TRH, TRIB2, TRIM15,
TSLP, TSPAN7, TTC24, UGGT2, UGT2B10, UGT2B11, UGT2B15, UGT2B17, UGT2B28, UGT2B4, UGT2B7, UGT3A1, UGT3A2, ULBP1, ULBP2, ULBP3, UMODL1, UNC80, UTY, VEGFA, VNN1, VSTM4, VWF, WIPF3, WNT7B,
WT1, ZAP70, ZC3H12C, ZNF334, ZNF608, ZNF704, ZNF880
